DisGeNET Gene-Disease Associations
Organism: Homo sapiens
Source: Harmonizome
Gene-disease associations sourced from curated repositories, GWAS catalogues, animal models and the scientific literature

CTNNB1 (Pulmonary Artery Intimal Sarcoma)
CSF2, SFTPD (Secondary Pulmonary Alveolar Proteinosis)
HSPG2, INPPL1, LBR, NKX3-2, RSPO2, WNT3 (Abnormally Ossified Vertebrae)
ACE, NOS1, NOS2, NOS3 (Athlete'S Heart)
CD79B, POT1, RAD52, RAD54L (Familial Chronic Lymphocytic Leukemia)
CTNS, CYP51A1, LRP2, VNN1, VNN2 (Nephropathic Cystinosis)
GDF5 (Hypersegmentation Of Proximal Phalanx Of Third Finger; Presence of an additional phalanx-like bone, producing an extra, wedge-shaped bone at the base of the proximal phalanx of the third finger. (Human Phenotype Ontology, HP_0011929))
CD6 (Psoas Abscess)
FLNC, MAP2K2 (Abnormal Ventricular Septum Morphology)
SDC1 (Mural Unicystic Ameloblastoma)
CHGA, GAST (Rebound Hyperacidity)
CHRNG (Exostosis Of External Ear Canal)
B2M, COQ2, LMNB1, POLR3A, USP7 (Autonomic Bladder Dysfunction; Abnormal bladder function (increased urge or frequency of urination or urge incontinence) resulting from abnormal functioning of the autonomic nervous system. (Human Phenotype Ontology, HP_0005341))
IL1B (Infection Caused By Francisella)
PALB2 (Ureter Duplex)
SMPD1 (Ventilation Perfusion Mismatch)
MMP8, MMP9, TIMP1 (Exudative Otitis Media)
APOA5, ENO3, NPPC, PCSK9, TNF (Congenital Stenosis Of Aortic Valve)
MTHFR, MTR, VEGFA (Occlusive Stroke)
MPI (Deficiency Of Mannose-6-Phosphate Isomerase)
BCL11A, CNTNAP2, FOXP2, KIAA0319 (Phonological Developmental Disorder)
DCAF17 (Abnormal Sperm Development)
FUS (Spindle Cell/Sclerosing Rhabdomyosarcoma)
FOXP3, MMP12 (Pityriasis Lichenoides)
NT5E (Periarticular Calcification)
NAT2 (Cyp1A2 Polymorphism)
SLC6A4 (Performance Anxiety)
IL10, IL2, NOS1, NOS2, RNPC3, TTR (Esophageal Spasm)
EPAS1 (Acute Posthaemorrhagic Anaemia)
PRRX1 (Subacute Adenoviral Encephalitis)
